Organism: Xenopus tropicalis
Source: Gene Ontology annotations
Aspect: biological process
Evidence codes: IBA biological aspect of ancestor

Genes annotated directly (1):
- hcrt (hypocretin (orexin) neuropeptide precursor): involved in, IBA

GO term: sleep
Any process in which an organism enters and maintains a periodic, readily reversible state of reduced awareness and metabolic activity. Usually accompanied by physical relaxation, the onset of sleep in humans and other mammals is marked by a change in the electrical activity of the brain.
Identifier: GO:0030431
Parent terms: is a multicellular organismal process
